Gene list: sensory perception
Species: Homo sapiens
Database: Harmonizome dataset GO Biological Process Annotations 2025
Description: The series of events required for an organism to receive a sensory stimulus, convert it to a molecular signal, and recognize and characterize the signal. This is a neurological process. (Gene Ontology, GO_0007600)
Link: http://amigo.geneontology.org/amigo/term/GO:0007600
Set type: biological process
Association: gene-biological process associations from curated gene annotations
Measurement: association by literature curation

Genes (53):
ADGRV1, ADORA2A, ALOXE3, BBS4, C5AR1, CCL2, CCR2, CDH23, CHRFAM7A, CHRNA4, CHRNB2, CLRN1, GNAL, GNAS, GPNMB, KCNA2, KCNK4, MMP12, MRGPRX2, MYO7A, NIPSNAP1, NTSR2, OBP2A, OPRK1, OPRL1,
OPRM1, OR10J1, OR1D4, OR1E2, OR3A2, P2RX4, P2RX7, PCDH15, PDYN, PENK, PNOC, PRDM12, PROK2, PTGES, RETREG1, SCN10A, SCN11A, SCN9A, TMC7, TMEM150C, TRPA1, TRPV2, TTC8, UGT2A1, USH1C,
USH1G, USH2A, WHRN
